Organism: Homo sapiens
Source: Harmonizome dataset Reactome Pathways 2024
Set type: pathway
Association: protein-pathway associations from curated pathways
Measurement: association by literature curation

Genes (10):
CCNE1, CUL3, HGS, HTR7, LRRC41, PLIN3, RAB9A, RAB9B, RHOBTB3, VHL

Gene list: RHOBTB3 ATPase cycle
Link: https://reactome.org/PathwayBrowser/#/R-HSA-9706019
